Organism: Drosophila melanogaster
Source: FlyEnrichr library GO Cellular Component 2018
Set type: genes annotated to a Gene Ontology cellular component

Genes (572):
AOX4, Aduk, Pp2A-29B, Vha55, Prx6c, eIF3b, Smr, eIF3d1, Fim, RpS23, CG11975, CG33791, Arf6, Mondo, Ahcy, Gel, Adsl, smp-30, CG11596, twin, MetRS, Dyrk2, eIF6, Flo2, AOX2,
bmm, eya, mAcon1, Pka-R1, Prx4, Lk6, HtrA2, CG7920, CG6701, bel, hppy, eIF3a, CG3368, Tnpo, Atg3, RIOK2, CG7675, IntS11, CG8031, TyrRS-m, zip, St4, Mob4, PpD3, Prosbeta5,
CG1640, Art6, Bet3, Pbgs, Acat2, SamDC, Rpe, Helz, futsch, CG4849, CG13667, Pop2, Pngl, eRF1, CG3609, Osbp, CG17931, CG1116, HIP-R, rin, Sgt, Pgk, CG3597, CG5577, Impbeta11,
Top1, Mon1, DnaJ-H, REPTOR, CG4238, Fmo-1, strat, aop, Droj2, eIF5B, eIF1A, wrd, sav, Spred, pst, PNPase, Rop, Uba4, CG9961, CG12229, eIF4H1, CG6724, Prx6a, Clic, janA,
car, pix, Adgf-C, eIF2Bepsilon, Cubn2, vimar, Capr, Sxl, TER94, Gcn2, Tango10, Smg6, Cyp1, CG2528, pAbp, CG32845, Hsp70Bb, Mtpbeta, Bdbt, Cyt-c-p, gig, Pdcd4, Karybeta3, AOX1, Mtap,
Cam, Atg1, Oda, CG2680, ApepP, Atg18a, Gapvd1, Naprt, Pax, CG1236, brat, hth, UGP, Adk3, THADA, Hsp110, CG33947, CG31997, Rtnl1, eIF2Bdelta, Fmo-2, eIF5, Gapdh1, Ankrd49, S6k,
AGO2, CG17292, rudhira, lin-28, Suv3, Adgf-A2, CG1544, Pex1, CG13623, Wnk, ValRS, Ogdh, DJ-1alpha, CG46385, dock, rl, rdgC, eIF2alpha, Ns3, Elp6, Tango2, Ctps, CaMKI, dl, CG6083,
CG8360, cpx, SmD1, cup, CG5446, Eip63E, CG8036, Lpin, poe, Gad1, CG10694, Etfb, Sema1b, CG32264, Akr1B, Prx5, CG18662, CCT1, Pdk1, CCT4, Ubqn, HIP, Dph3, DnaJ-1, Cbp53E,
Rnf146, sgg, nudC, Ptpmeg2, Ada, sgl, Hsp68, CG18659, CG13280, sau, CG11291, l(1)G0196, Vps16A, eIF4A, Rpi, trsn, stv, Rpn10, BicD, Usp10, Pex5, Usp47, Npl4, Cpr, CG9578,
Art1, eIF3h, Tpi, St2, CG4975, san, Skp2, CG9010, phyl, CG6983, CG32568, Got1, CkIIalpha, CG4612, AMPdeam, Prx2, CG5003, dod, tub, AspRS, grp, wts, CG42496, lute, CG12896,
srl, eIF4E1, Ubr3, Dcp-1, trbl, CG9436, Adgf-D, AGO3, ATPCL, CG5355, ChAT, Dus4, Mov10, Atg18b, CG2887, Smurf, Mthfs, Mical, Argk1, janB, cher, PDCD-5, tsr, bun, Nubp2,
ocn, l(2)tid, sima, DppIII, Art3, Cyt-c-d, Urod, eIF3l, p47, Jupiter, mask, Cdk5, Art2, lost, cib, POSH, RpS9, Nrd1, AsnS, Sema2a, Tango6, Atg8a, Tm1, Hsp70Bbb, Adgf-B,
CG7546, Lsd-2, CG3860, Trxr1, Atg13, Hsl, Galk, ric8a, Ttd14, St3, Pmm2, bur, Ptpmeg, mats, mle, Hsp70Ab, CG11811, CG14207, AOX3, eIF2Bbeta, CG8635, Lasp, Rpn9, Gdi, eIF3m,
Art4, ORMDL, dve, Rich, yki, deltaTry, Mdh1, Pka-R2, CG3902, l(2)gl, Xpc, Rnb, Ltn1, CG5567, Adgf-E, Tsf2, ry, Gdh, Gga, eIF2beta, CG7423, Atg8b, Hex-C, piwi, AhcyL2,
Blm, ss, t, Ctu1, tws, ARY, CG9331, CG6299, Moca-cyp, CG42383, tkv, CG17068, CG3999, CG3008, CG32488, Pkn, deltaCOP, CG17349, mil, CG15739, Pgm2b, fabp, NetA, Pgm1, Crtc,
Kap-alpha1, Prx6b, park, Pfrx, CYLD, RnrS, CG8353, Chchd2, CG7560, CG10588, Hsp60D, dj-1beta, Adh, Roc2, armi, CG10184, chico, mgl, hop, stai, Ipo9, Ubc7, Adgf-A, Cse1, vig,
Brca2, RpL41, Argl, Cph, Ccz1, ND-ACP, eIF4B, Tap42, SelR, Ctu2, eIF4G1, RpS18, Mkp3, IRSp53, CG15120, GlnRS, Adk2, NFAT, Mvk, Sam-S, dnc, PRAS40, ps, AhcyL1, Tis11,
Atg4b, CG1307, Hsc70-2, dsh, LRP1, kipf, eIF2Balpha, CG10638, Dif, alpha-PheRS, CG31673, Hsp70Aa, Epp, cN-IIIB, eEF2, CG33158, CG5001, Gapdh2, larp, CG32487, Tango4, eIF4H2, step, EndoA, RhoGDI,
Nmdmc, CCT7, Dus1, arg, Pask, olf413, Stat92E, fbp, Men, Pgi, eRF3, CBP, Hsp70Bc, Nubp1, Mi-2, Hsp60C, CG30392, Rsph1, CG15456, CG12241, cert, CG12520, CG10089, CG12766, Tcs5,
Orp8, tral, HDAC4, ValRS-m, Aven, mAcon2, Nos, Gclm, galectin, Moe, CG4390, Jra, dachs, cl, PyK, Atg4a, Dark, CG6583, Dph4, scu, GAPcenA, sty, Rack1, Pde11, CG10352,
Pgant9, Sk1, heph, CSN4, Hsc70-1, Prx1, Tudor-SN, cin, Mlc1, CG12020, Hex-t1, kat80, Hsp70Ba, msk, CG7970, csul, euc, Ifrd1, CG17746, CG2767, CG14969, CG17327, Art9, Fas3, CG31115,
ssx, CkIIbeta, IleRS-m, Pex6, CG10863, Ald1, Madm, Hex-t2, MFS3, orb2, Hsc70-4, wuho, Art8, CG11151, Hex-A, CG8401, Hsp60A, hpo, RIOK1, Art7, CG32152, Prosalpha6T, St1, Rift, CG13124,
CG8349, Abl, Sry-alpha, foxo, for, rngo, shep, Fas2, HisRS, eIF2Bgamma, eIF3c, CG31674, Rad23, Hsp60B, Usp7, Src64B, RpS3A, Pdxk, Akt, Coprox, wdb, CG1440

Gene set: cytosol (GO:0005829)
